microRNA set: Chronic pain
Species: Homo sapiens
Database: miEAA, MNDR precursor

microRNAs (24):
hsa-let-7b hsa-let-7c hsa-mir-125a hsa-mir-126 hsa-mir-1288 hsa-mir-132 hsa-mir-19a hsa-mir-200b hsa-mir-28 hsa-mir-30a hsa-mir-30e hsa-mir-324 hsa-mir-34b hsa-mir-423 hsa-mir-449b hsa-mir-485 hsa-mir-503 hsa-mir-520d hsa-mir-520f hsa-mir-532 hsa-mir-593 hsa-mir-597 hsa-mir-629 hsa-mir-939
